# Acid carbon-carbon hydrolases (C-CHYD)

Organism: Drosophila melanogaster
Source: FlyBase gene groups

Members (4):
- Faa (Fumarylacetoacetase)
- CG5793 (uncharacterized protein)
- CG11251 (uncharacterized protein)
- CG6028 (uncharacterized protein)

Identifier: FBgg0001358
Parent terms: subgroup of Hydrolases (HYD)
